Disease: cicatricial pemphigoid
Species: Danio rerio
Database: Alliance of Genome Resources disease annotations
Description: A pemphigoid that is characterized by skin lesions and scaring and located in mucous membranes and located in skin.
Identifier: DOID:11656
Synonyms: benign mucosal pemphigoid; benign mucosal pemphigoids; benign mucous membrane pemphigoid; benign mucous membrane pemphigoid with ocular involvement; cicatricial pemphigoid with ocular involvement; mucous membrane pemphigoid
Parent terms: is a pemphigoid; is a conjunctival disease
Evidence codes: IEA electronic annotation

Associated genes (9):
- clu (clusterin): marker via orthology, IEA based on CLU (Hsa)
- il1fma (interleukin-1 family member A): marker via orthology, IEA based on IL1RN (Hsa)
- mhc2d8.45b1 (major histocompatibility complex class II d8.45b1): implicated via orthology, IEA based on HLA-DQB1 (Hsa), HLA-DRB1 (Hsa)
- mhc2dab (major histocompatibility complex class II DAB gene): implicated via orthology, IEA based on HLA-DQB1 (Hsa), HLA-DRB1 (Hsa)
- mhc2dbb (major histocompatibility complex class II DBB gene): implicated via orthology, IEA based on HLA-DQB1 (Hsa), HLA-DRB1 (Hsa)
- mhc2dcb (major histocompatibility complex class II DCB gene): implicated via orthology, IEA based on HLA-DQB1 (Hsa), HLA-DRB1 (Hsa)
- mhc2dgb (major histocompatibility complex class II DGB gene): implicated via orthology, IEA based on HLA-DQB1 (Hsa), HLA-DRB1 (Hsa)
- tnfa (tumor necrosis factor a (TNF superfamily, member 2)): marker via orthology, IEA based on TNF (Hsa)
- tnfb (tumor necrosis factor b (TNF superfamily, member 2)): marker via orthology, IEA based on TNF (Hsa)
